PMC5752532-oncotarget-08-109436-s004.xlsx-Cancer Vs Normal-up-mRNA Surveillance Pathway
Homo sapiens, Enrichr library Rummagene signatures

Study: PMC5752532
Set type: gene sets mined from supplementary tables of open-access papers
Resource: https://rummagene.com/

Labelled up (18):
PPP2R3A, GSPT1, MAGOH, UPF1, NCBP1, CPSF6, MAGOHB, PELO, PABPN1, CSTF2, NXT1, SMG1, NXT2, CPSF7, NUDT21, UPF2, SMG5, PPP2R5E
